# Reduced factor XII activity

Organism: Homo sapiens
Source: Human Phenotype Ontology gene annotations

Decreased activity of coagulation factor XII. Factor XII (fXII) is part of the intrinsic coagulation pathway and binds to exposed collagen at site of vessel wall injury, activated by high-MW kininogen and kallikrein, thereby initiating the coagulation cascade.

Genes with this phenotype in their diseases (6):
- MGAT2 (alpha-1,6-mannosyl-glycoprotein 2-beta-N-acetylglucosaminyltransferase): MGAT2-congenital disorder of glycosylation (OMIM:212066)
- SLC37A4 (solute carrier family 37 member 4): congenital disorder of glycosylation, type IIw (OMIM:619525, 1/1)
- MAP2K1 (mitogen-activated protein kinase kinase 1): Noonan syndrome 1 (OMIM:163950)
- PTPN11 (protein tyrosine phosphatase non-receptor type 11): Noonan syndrome 1 (OMIM:163950)
- BRAF (B-Raf proto-oncogene, serine/threonine kinase): Noonan syndrome 1 (OMIM:163950)
- F12 (coagulation factor XII): Congenital factor XII deficiency (ORPHA:330, very frequent); congenital factor XII deficiency (OMIM:234000)

Identifier: HP:0004841
Synonyms: Factor XII deficiency; Hageman factor deficiency
Parent terms: is a Abnormality of the intrinsic pathway
